Organism: Homo sapiens
Source: Harmonizome dataset GO Biological Process Annotations 2023
Set type: biological process
Association: gene-biological process associations from curated gene annotations
Measurement: association by literature curation

Genes (15):
- FARP2 (FERM, ARH/RhoGEF and pleckstrin domain protein 2)
- SRC (SRC proto-oncogene, non-receptor tyrosine kinase)
- FBLIM1 (filamin binding LIM protein 1)
- KIF14 (kinesin family member 14)
- PTGER4 (prostaglandin E receptor 4)
- FERMT2 (FERM domain containing kindlin 2)
- PLEK (pleckstrin)
- PIEZO1 (piezo type mechanosensitive ion channel component 1 (Er blood group))
- RAP1B (RAP1B, member of RAS oncogene family)
- SELP (selectin P)
- RASIP1 (Ras interacting protein 1)
- SKAP1 (src kinase associated phosphoprotein 1)
- FERMT1 (FERM domain containing kindlin 1)
- JAM3 (junctional adhesion molecule 3)
- CXCL13 (C-X-C motif chemokine ligand 13)

Set: regulation of integrin activation
Any process that modulates the frequency, rate, or extent of integrin activation. (Gene Ontology, GO_0033623)
Link: http://amigo.geneontology.org/amigo/term/GO_0033623
